# positive regulation of heart growth

Organism: Rattus norvegicus
Source: Gene Ontology annotations
Aspect: biological process
Evidence codes: IEA electronic annotation; ISO sequence orthology; ISS sequence or structural similarity

Any process that increases the rate or extent of heart growth. Heart growth is the increase in size or mass of the heart.

Genes annotated directly (3):
- Prox1 (prospero homeobox 1): involved in, IEA; ISO
- Wt1 (WT1 transcription factor): involved in, ISS; ISO
- Acacb (acetyl-CoA carboxylase beta): involved in, IEA; ISO

Further genes annotated to more specific terms (58):
Adrb1 Akap6 Asz1 Bmp10 Bmpr1a Ccn4 Ccnb1 Ccnd2 Cdk1 Ddx39b Edn1 Ep300 Erbb4 Fdps Fgf2 Fgf9 Fgfr1 Fgfr2 Gata4 Gata6 Gli1 H19 Hamp Hey2 Igf1
Mapk1 Mapk14 Mef2c Mir199a2 Mir19a Mir19b1 Mir19b2 Mir204 Mir210 Mir222 Mir410 Mir494 Mir495 Mtor Ncam1 Notch1 Nr3c1 Nrg1 Parp2 Pim1 Pin1 Rbpj Sirt1 Slc25a4 Tbx1
Tbx2 Tbx20 Tbx5 Tgfbr3 Trip10 Wnt2 Yap1 Zfpm2

Identifier: GO:0060421
Parent terms: is a positive regulation of organ growth; is a regulation of heart growth
Regulates: positively regulates heart growth
Child terms with annotated genes: positive regulation of cardiac muscle tissue growth (58)
